Organism: Caenorhabditis elegans
Source: Gene Ontology annotations
Aspect: biological process
Evidence codes: IBA biological aspect of ancestor; IMP mutant phenotype; NAS non-traceable author statement

Genes annotated directly (12):
- rsa-1 (Serine/threonine-protein phosphatase 2A regulatory subunit rsa-1): involved in, IMP PMID:17218259; NAS PMID:23336080
- plk-1 (Serine/threonine-protein kinase plk-1): involved in, IMP PMID:10660671; IBA
- spd-5 (Spindle-defective protein 5): involved in, IMP PMID:17218259
- let-92 (Serine/threonine-protein phosphatase 2A catalytic subunit): involved in, IMP PMID:17218259; NAS PMID:23336080
- tac-1 (Transforming acid coiled-coil-containing protein 1): involved in, IMP PMID:12956950
- him-10 (Kinetochore protein Nuf2 homolog): involved in, IMP PMID:11402066; IBA
- paa-1 (putative serine/threonine-protein phosphatase PP2A regulatory subunit): involved in, IMP PMID:17218259; NAS PMID:23336080
- spd-1 (Protein regulator of cytokinesis 1): involved in, IMP PMID:9649522
- rsa-2 (Regulator of spindle assembly protein 2): involved in, IMP PMID:17218259
- hcp-3 (Histone H3-like centromeric protein hcp-3): involved in, IMP PMID:10524621
- rmd-1 (Regulator of microtubule dynamics protein 1): involved in, IMP PMID:18070910
- tbg-1 (Tubulin gamma chain): involved in, IMP PMID:11408582; IBA

Genes annotated directly: involved in, IBA (14):
- bir-2 (Baculoviral IAP repeat-containing protein bir-2)
- plk-3 (Serine/threonine-protein kinase plk-3)
- dnc-2 (putative dynactin subunit 2)
- dhc-1 (Dynein heavy chain, cytoplasmic)
- zyg-9 (Zygote defective protein 9)
- plk-2 (Serine/threonine-protein kinase plk-2)
- air-2 (Aurora/IPL1-related protein kinase 2)
- Y71H2AM.20 (Serine/threonine-protein phosphatase 2A activator)
- bir-1 (Chromosomal passenger complex protein bir-1)
- dnc-6 (Dynactin subunit 6)
- wdr-62 (Cep57 centrosome microtubule-binding domain-containing protein;Protein kinase domain-containing protein;WD Repeat protein;WD_REPEATS_REGION domain-containing protein)
- efhc-1 (DM10 domain-containing protein)
- F54A3.2 (TOG domain-containing protein)
- air-1 (Aurora kinase)

Complexes and other annotated entities (2):
- PP2A-RSA-1 phosphatase complex: involved in, NAS PMID:23336080
- RSA centrosome-targeting complex: involved in, IMP PMID:17218259

Further genes annotated to more specific terms (17):
bmk-1, cdc-14, cdc-48.1, cdc-48.2, cls-1, cls-2, cls-3, csc-1, cyk-4, gpr-1, gpr-2, hcp-4, klp-15, lin-5, maph-9, tpxl-1, zen-4

GO term: mitotic spindle organization
A process that is carried out at the cellular level which results in the assembly, arrangement of constituent parts, or disassembly of the microtubule spindle during a mitotic cell cycle.
Identifier: GO:0007052
Synonyms: mitotic spindle organisation; spindle organization and biogenesis during mitosis
Parent terms: is a spindle organization; is a microtubule cytoskeleton organization involved in mitosis
Child terms with annotated genes: mitotic spindle elongation (13); mitotic spindle disassembly (2); mitotic spindle formation (spindle phase one) (1); mitotic spindle assembly (18)
